Gene list: ERAD pathway (GO:0036503)
Species: Caenorhabditis elegans
Database: WormEnrichr library GO Biological Process GeneRIF Predicted zscore
Set type: genes predicted for the term from their co-expression with genes already linked to it

Genes (200):
acl-4, acl-8, acs-13, acs-19, adm-4, agef-1, air-1, aka-1, algn-8, algn-9, aman-2, app-1, atln-1, bris-1, C04B4.2, C50D2.7, cam-1, cand-1, cct-2, ced-7, cept-2, cey-3, cgh-1, chc-1, clh-5,
cogc-1, cogc-5, copa-1, copb-1, copb-2, copd-1, copg-1, cpg-1, crml-1, cup-5, cyb-2.2, dab-1, dagl-2, dhhc-8, dnj-1, dnj-5, dpf-5, drp-1, egg-3, ehbp-1, eif-2A, emc-1, enol-1, enpl-1, ent-5,
epg-3, erfa-3, ero-1, exoc-8, F37A4.1, F44E7.4, F55A12.5, gck-4, gld-3, gld-4, gldi-2, gldi-5, glp-1, gly-10, gly-3, gly-7, gly-9, gtbp-1, hmp-2, hpo-11, hrpk-1, hum-1, hut-1, hxk-1, ikke-1,
ilcr-2, ima-2, imp-2, inf-1, inpp-4B, K07H8.2, kars-1, laf-1, lat-1, let-711, letm-1, lin-36, M01B12.4, M01F1.4, maco-1, marc-6, meg-1, mex-5, mex-6, mogs-1, mrck-1, mrp-4, mrp-7, mspn-1, nemp-1,
nid-1, npp-12, npp-14, npp-22, npp-9, nra-2, nra-4, num-1, odr-8, oma-2, oops-1, pak-2, par-3, par-4, pdi-3, perm-5, pgap-1, pgm-2, pipp-4P, pos-1, ppk-3, ppm-1.A, ptr-2, puf-11, puf-5,
puf-6, pup-2, R02F2.4, R04D3.3, R148.3, R166.2, ran-3, rbm-26, rde-12, ribo-1, rml-1, rpn-1, rpt-1, sec-23, sec-24.1, sec-61.A, skih-2, skn-1, slc-36.1, spn-4, sptl-1, sqv-5, sqv-7, stt-3, suco-1,
sup-17, szy-4, T04A8.7, T04B8.5, T05H10.1, T10C6.6, T23B12.6, tag-123, tat-5, tcc-1, tkt-1, tmem-131, tmem-39, toc-1, tpst-1, trcs-1, tsg-101, tsn-1, ttc-17, uba-1, ubxn-3, ufd-3, uggt-1, unc-40, unc-71,
usip-1, usp-4, vab-1, vacl-14, vgln-1, vha-7, vpr-1, vps-16, vps-35, W05F2.3, W06B4.1, W08F4.3, wago-1, wve-1, Y39A1A.22, Y41D4A.4, Y51F10.3, Y53F4B.18, Y59C2A.2, Y92H12BR.3, zif-1, zipt-11, ZK688.5, ZK858.6, zyg-11
